Fanconi anemia complementation group V
Danio rerio, Alliance of Genome Resources disease annotations

A Fanconi anemia that has material basis in homozygous mutation in the MAD2L2 gene on chromosome 1p36.

Identifier: DOID:0111080
Synonyms: Fanconi anemia of complementation group V; FANCV; MAD2L2-RELATED CONDITION
Parent terms: is a autosomal recessive disease; is a Fanconi anemia
Evidence codes: IEA electronic annotation

Associated genes (1):
- mad2l2 (mitotic arrest deficient 2 like 2): implicated via orthology, IEA based on MAD2L2 (Hsa)
